Relations of Homo sapiens AFP in curated interaction databases, through Pathway Commons

AFP interacts with AP4S1 (IntAct/BioGRID) [PMID 21988832]; ASXL1 (BioGRID) [PMID 36180891]; CASP3 (BioGRID) [PMID 31811908]; CCR5 (BioGRID/HPRD) [PMID 12176010]; CREBBP (BioGRID) [PMID 31811908]; DCUN1D4 (BioGRID) [PMID 33961781]; EHD4 (IntAct/BioGRID) [PMID 21988832]; GNB1 (IntAct/BioGRID) [PMID 21988832]; HDLBP (BioGRID) [PMID 36244648]; HLA-B (IntAct) [PMID 17353931]; MAPT (IntAct) [PMID 35063084]; MED27 (IntAct/BioGRID) [PMID 21988832]; PHB2 (IntAct/BioGRID) [PMID 21988832]; PIDD1 (IntAct/BioGRID) [PMID 21988832]; PSMB7 (IntAct/BioGRID) [PMID 21988832]; PTEN (BioGRID) [PMID 31811908]; RAF1 (BioGRID) [PMID 36244648]; SGSM2 (IntAct/BioGRID/HPRD) [PMID 16169070]; SIRT1 (BioGRID) [PMID 31811908]; STAMBP (IntAct/BioGRID) [PMID 19615732]; XIAP (BioGRID) [PMID 16869888]; ZRANB1 (BioGRID) [PMID 35944360].